maintenance of blood vessel diameter homeostasis by renin-angiotensin
Sus scrofa, Gene Ontology annotations

The process in which the diameter of a blood vessel is changed due to activity of the renin-angiotensin system.

Identifier: GO:0002034
Synonyms: regulation of blood vessel diameter by renin-angiotensin
Parent terms: is a regulation of systemic arterial blood pressure by renin-angiotensin; is a blood vessel diameter maintenance
Aspect: biological process
Evidence codes: IEA electronic annotation; ISS sequence or structural similarity

Genes annotated directly (2):
- AGT (angiotensinogen): involved in, IEA
- AGTR1 (angiotensin II receptor type 1): involved in, ISS; IEA
